Phenotype: abnormally decreased number of primordial germ cell
Species: Xenopus laevis
Database: Xenbase phenotype annotations
Description: The presence of a reduced number of primordial germ cell.
Identifier: XPO:0131269
Synonyms: Reduced number of primordial germ cell

Genes whose perturbation gives this phenotype (5):
- grip2.L (glutamate receptor interacting protein 2 L homeolog): morpholino injection PMID:17936745; mRNA injection PMID:17936745
- grip2.S (glutamate receptor interacting protein 2 S homeolog): morpholino injection PMID:17936745; mRNA injection PMID:17936745
- psme3.L (proteasome activator subunit 3 L homeolog): mRNA injection PMID:30910828
- psme3.S (proteasome activator subunit 3 S homeolog): mRNA injection PMID:30910828
- psme4.L (proteasome activator subunit 4 L homeolog): mRNA injection PMID:30910828
